Organism: Mus musculus
Source: MSigDB 2026.2.Mm, GO molecular function

Members (25):
- Ces1e (carboxylesterase 1E)
- Ces1c (carboxylesterase 1C)
- Ces1a (carboxylesterase 1A)
- Abhd2 (abhydrolase domain containing 2)
- Ces1f (carboxylesterase 1F)
- Aldh2 (aldehyde dehydrogenase 2, mitochondrial)
- Ces3a (carboxylesterase 3A)
- Ces4a (carboxylesterase 4A)
- Ces2g (carboxylesterase 2G)
- Ces5a (carboxylesterase 5A)
- Ces2c (carboxylesterase 2C)
- Ces1g (carboxylesterase 1G)
- Tnfaip6 (tumor necrosis factor alpha induced protein 6)
- Ces2e (carboxylesterase 2E)
- Ces2b (carboxyesterase 2B)
- Ces2f (carboxylesterase 2F)
- Ces3b (carboxylesterase 3B)
- Ovca2 (candidate tumor suppressor in ovarian cancer 2)
- Faah (fatty acid amide hydrolase)
- Cel (carboxyl ester lipase)
- Ces2h (carboxylesterase 2H)
- Ces1d (carboxylesterase 1D)
- Ces1h (carboxylesterase 1H)
- Ces2a (carboxylesterase 2A)
- Ces1b (carboxylesterase 1B)

Set: GOMF_CARBOXYLESTERASE_ACTIVITY
carboxylesterase activity
Exact source: GO:0106435
